Gene set: Energy metabolism
Species: Homo sapiens
Database: Harmonizome dataset WikiPathways Pathways 2024
Link: https://www.wikipathways.org/pathways/WP1541.html
Set type: pathway
Association: protein-pathway associations from curated pathways
Measurement: association by literature curation

Genes (48):
- GABPA (GA binding protein transcription factor subunit alpha)
- SIRT1 (sirtuin 1)
- PPP3CA (protein phosphatase 3 catalytic subunit alpha)
- PPP3R2 (protein phosphatase 3 regulatory subunit B, beta)
- CREB1 (cAMP responsive element binding protein 1)
- PPARA (peroxisome proliferator activated receptor alpha)
- FOXO3 (forkhead box O3)
- PRKAA1 (protein kinase AMP-activated catalytic subunit alpha 1)
- PRKAG1 (protein kinase AMP-activated non-catalytic subunit gamma 1)
- PPARGC1B (PPARG coactivator 1 beta)
- UCP2 (uncoupling protein 2)
- UCP3 (uncoupling protein 3)
- PPARGC1A (PPARG coactivator 1 alpha)
- FOXO1 (forkhead box O1)
- PRKAG2 (protein kinase AMP-activated non-catalytic subunit gamma 2)
- PPARD (peroxisome proliferator activated receptor delta)
- TFAM (transcription factor A, mitochondrial)
- TFB2M (transcription factor B2, mitochondrial)
- GSK3B (glycogen synthase kinase 3 beta)
- PRMT1 (protein arginine methyltransferase 1)
- CAMK4 (calcium/calmodulin dependent protein kinase IV)
- CAMK2G (calcium/calmodulin dependent protein kinase II gamma)
- PPP3CB (protein phosphatase 3 catalytic subunit beta)
- MEF2A (myocyte enhancer factor 2A)
- TFB1M (transcription factor B1, mitochondrial)
- BORCS8-MEF2B (BORCS8-MEF2B readthrough)
- MAPK14 (mitogen-activated protein kinase 14)
- HDAC1 (histone deacetylase 1)
- MEF2D (myocyte enhancer factor 2D)
- PRKAG3 (protein kinase AMP-activated non-catalytic subunit gamma 3)
- PPRC1 (PPARG related coactivator 1)
- MEF2B (myocyte enhancer factor 2B)
- MEF2C (myocyte enhancer factor 2C)
- NCOA1 (nuclear receptor coactivator 1)
- PPARG (peroxisome proliferator activated receptor gamma)
- MYBBP1A (MYB binding protein 1a)
- PRKAB2 (protein kinase AMP-activated non-catalytic subunit beta 2)
- NRF1 (nuclear respiratory factor 1)
- MED1 (mediator complex subunit 1)
- ATF2 (activating transcription factor 2)
- PRKAA2 (protein kinase AMP-activated catalytic subunit alpha 2)
- PPP3R1 (protein phosphatase 3 regulatory subunit B, alpha)
- PRKAB1 (protein kinase AMP-activated non-catalytic subunit beta 1)
- SIRT3 (sirtuin 3)
- RXRA (retinoid X receptor alpha)
- EP300 (EP300 lysine acetyltransferase)
- PPP3CC (protein phosphatase 3 catalytic subunit gamma)
- ESRRA (estrogen related receptor alpha)
